Organism: Homo sapiens
Source: Harmonizome dataset GeneRIF Biological Term Annotations
Set type: biological term
Association: gene-biological term associations from literature-supported statements describing functions of genes
Measurement: association by literature curation

Genes (28):
RNF213, HGF, CASP3, CBL, ENG, CRABP1, ACTA2, HLA-B, CXCR4, GUCY1A1, SGCE, NOS3, HLA-A, RNF123, KDR, HLA-DQB1, VEGFA, HLA-DRB1, BRCC3, CXCL12, TTR, HIF1A, TIMP2, MMP3, MIR196A2,
PDGFRB, TGFB1, CD34

Gene set: moyamoya
